microRNA: hsa-miR-449c-5p
Species: Homo sapiens
Database: DIANA-TarBase v9

Targets supported by HITS-CLIP (181):
ABI2 ABL2 ACSL6 ADAM23 AKAP11 AMPH ANKRD50 ANKS1B ANO10 ANXA11 APBB1 ARFGEF1 ARFGEF3 ATG2B ATP1A3 ATP6V0A1 BABAM2 BLTP1 BTAF1 BUD31 CAMK2A CAMK2N1 CAMSAP2 CAPZA2 CCDC50
CDH6 CDK5R1 CNOT3 CNR1 COL6A2 CRACDL CTTNBP2 CUL3 DBNDD1 DCC DENND4C DHX36 DMXL2 DNAJB5 DOP1A EBF1 EDIL3 EIPR1 ELAVL1 ELMOD1 ENC1 ENSG00000285505 ENSG00000288894 EPB41L3 EPHA4
ESD FAM169A FAR2 FBXO11 FRYL FRZB G2E3 GHITM GLUD1 GPR173 GRIN1 GRIN2A GRK3 GSTP1 H2AC6 HECA HIF3A HNRNPF HNRNPLL HOOK3 HSPA4L INPP4A IRS4 ITPR2 KDM3A
KIT KLHDC2 KMT2A KMT5B LIMCH1 LMTK3 LRRC58 LRRC7 LRRN1 MAGEE1 MAP1B MAPK1 MICU3 MSANTD7 MT-ND4 MTMR4 MYCBP2 MYH10 MYO5A NDUFB4 NFAT5 NOVA1 NRXN2 NSG2 NUS1
PAFAH1B3 PAK1 PCDH9 PCGF2 PCLO PDGFRB PEA15 PEDS1 PEDS1-UBE2V1 PGAP4 PGRMC2 PHF21A PICALM PIP4P2 PIP5K1A PITPNC1 PLD3 PLXNA2 PLXNA4 POGZ PPP4R3A PRELID3B PTCD3 PTPN4 PXDN
PYGB QKI RAB3C RAB6B RABGAP1 RALGPS2 RASGRF1 RASL11B RASSF4 RCC1L REV3L RNF19A RNH1 ROCK2 RPS6KB1 RTN1 S100B SCG2 SGTB SLC25A44 SLC25A6 SMAD4 SMAP1 SMARCA4 SOCS5
SPTLC2 STK4 STMN2 SYN3 TCP1 TIMELESS TLE4 TMEM67 TMTC3 TP53BP1 TPD52L2 TPST1 TUBB4B UPF2 UQCRQ USP54 USP8 VPS39 VPS54 WASF1 WASF3 WDFY3 XBP1 XRCC6 YWHAB
ZC3H14 ZC3H6 ZFAND5 ZNF292 ZNF608 ZNRF1

Targets supported by HITS-CLIP, PAR-CLIP (42):
ACLY, AGO4, ATXN7L3, CBX5, CCAR2, CREB3L2, CRTC2, CSNK1G1, DCAF7, DPF1, DYNC1H1, EIF4G1, FKBP8, FLNA, HADHA, HIF1A, KAT6A, KDM2A, KDM6B, KMT2D, MACF1, MAP3K9, MTCL2, NLGN2, PDE4B,
POU2F1, PRRC2A, PSMB5, PTP4A2, PURA, SCD, SLC7A1, SRPRA, STIP1, TAOK1, THBS1, TPI1, UBE2L3, WAC, ZBTB20, ZNF207, ZNF503

Targets supported by PAR-CLIP (1597):
AAR2, AARS1, AATF, ABCA2, ABCF1, ABCF2, ABL1, ABRACL, ACIN1, ACOX1, ACSL4, ACTB, ACTMAP, ACTN1, ACTN2, ACTN4, ACVR2B, ADAM11, ADCY7, ADGRA2, ADGRB2, ADGRL1, ADISSP, ADNP, ADORA2B,
ADPRS, AFDN, AFMID, AGAP1, AGAP3, AGO1, AGO3, AGPAT3, AGPAT4, AGRN, AHDC1, AJM1, AKAP1, AKAP13, AKNA, AKR7A2, AKT1, ALDH16A1, ALG2, ALX3, AMER1, AMOTL1, AMOTL2, AMPD3, ANKHD1-EIF4EBP3,
ANKLE2, ANKRD10, ANKRD11, ANKRD13B, ANKRD29, ANKRD52, ANXA2, ANXA6, AP1B1, AP1M1, AP1S1, AP2A1, AP2B1, AP3D1, APEH, APH1A, APP, ARCN1, ARF1, ARFGAP1, ARHGAP1, ARHGAP11A, ARHGAP27, ARHGAP32, ARHGAP35,
ARHGAP39, ARHGDIA, ARHGEF10, ARHGEF12, ARHGEF18, ARHGEF2, ARID1A, ARID2, ARID3A, ARL5B, ARL6IP6, ARL8A, ARMC1, ARMC5, ARNT, ARPP19, ARRB1, ARRDC3, ASAP1, ASB6, ASCC3, ASIC1, ASPNAT, ASXL1, ASXL2,
ATF3, ATF5, ATF7, ATG9A, ATL2, ATN1, ATP11A, ATP13A1, ATP13A2, ATP13A3, ATP1A1, ATP1B1, ATP2A2, ATP6V1F, ATP6V1H, ATXN1L, ATXN2L, ATXN7-1, AXL, B3GALT1, B3GNT4, B4GALNT1, B4GALT5, BACH1, BAG6,
BAHCC1, BAHD1, BAK1, BAZ1B, BAZ2A, BBC3, BBLN, BCAP31, BCAR3, BCL11B, BCL2L2, BCL6, BCL7C, BCL9, BCL9L, BCORL1, BHLHE40, BICD1, BICD2, BIRC3, BLTP2, BLTP3A, BMP2K, BMP4, BOP1,
BPTF, BRAF, BRD2, BRF1, BRI3, BRK1, BRMS1, BRPF1, BSG, BTBD2, BTF3, BTG2, C11orf96, C19orf53, C22orf46P, C5orf24, C6orf136, C8orf76, CACNA2D2, CACTIN, CACUL1, CAD, CALM1, CALM3, CAMK1,
CAMSAP3, CAPN5, CAPRIN1, CAPZA1, CAPZB, CASC3, CASP2, CASP8AP2, CAT, CAV1, CBFB, CBL, CBLL1, CBX2, CBX4, CBX6, CCAR1, CCDC22, CCDC28B, CCDC86, CCNB1IP1, CCND1, CCNDBP1, CCNF, CCNH,
CCNI, CCNJ, CCNK, CCNL2, CCT3, CD44, CD81, CDC25A, CDC37, CDC42BPB, CDC42BPG, CDC42EP4, CDH24, CDIPT, CDK10, CDK12, CDK13, CDK16, CDK4, CDK5RAP1, CDK8, CDK9, CDKL5, CDKN1A, CDKN1C,
CDR2L, CEBPB, CEBPG, CELF1, CELSR1, CENPF, CENPO, CEP170B, CEP192, CEP295, CEP350, CERS2, CFL1, CHAMP1, CHD1, CHD2, CHD4, CHD6, CHD8, CHMP7, CHST12, CHSY1, CHTF8, CIAO2B, CIB2,
CIC, CISH, CIZ1, CKB, CKMT1A, CLASP2, CLCF1, CLCN3, CLDN12, CLDN4, CLDND1, CLIP1, CLK3, CLNS1A, CLP1, CLPB, CLSPN, CLSTN1, CLTB, CLTC, CMIP, CNNM2, CNOT7, CNOT9, CNPPD1,
COG8, COL12A1, COL17A1, COL18A1, COL7A1, COPA, COPE, COPS4, COPZ1, CORO1C, COX15, COX7A2, COX7C, CPA4, CPSF1, CPSF6, CRABP2, CRAMP1, CRB3, CREBBP, CRK, CRKL, CRTC3, CRY2, CRYBG2,
CS, CSF1, CSRNP1, CTC1, CTNND2, CTSA, CUEDC1, CUL7, CYB5R3, CYB5R5, CYFIP1, CYTH1, DAB2IP, DAG1, DAPK3, DAZAP2, DCAF11, DCHS1, DCLRE1B, DCTN2, DDA1, DDAH1, DDB1, DDX17, DDX27,
DDX47, DDX52, DDX6, DENND5A, DHCR24, DICER1, DIDO1, DIRAS1, DISP2, DLG5, DLGAP4, DMAC2, DNAAF5, DNAJB12, DNAJC5, DNAL1, DNM2, DNMBP, DNMT1, DNMT3B, DOCK6, DOLK, DOLPP1, DOT1L, DPH1,
DPH7, DPP9, DRAP1, DSG2, DSP, DST, DTX2, DUSP3, DUSP4, DUSP7, DUSP8, DVL1, DVL3, DYNLL2, E2F2, E2F4, E2F5, EAF1, ECE1, ECPAS, EDC3, EDC4, EEF1D, EEF2, EFCAB14,
EFHD2, EFNB1, EGFR, EGR1, EHD2, EHMT1, EHMT2, EI24, EIF2AK1, EIF2B3, EIF2S2, EIF3A, EIF3G, EIF3L, EIF4A2, EIF5A, ELFN2, ELK3, ELL, ELL2, ELL3, ELOA, EMC1, EMP2, EMP3,
ENAH, ENO2, ENSG00000258881, ENSG00000270299, ENSG00000282988, ENSG00000285304, ENTREP3, EPAS1, EPC1, EPHA2, EPHB2, EPOP, ERBB2, ERF, ERI1, ERP29, ERRFI1, ESPL1, ESRRA, ESYT1, ETF1, ETV3, ETV5, ETV6, EVX2,
EXPH5, EXTL3, EYA3, EZR, FAM120A, FAM163B, FAM167A, FAM168A, FAM168B, FAM177A1, FAM53B, FAM53C, FANCA, FANCE, FANCG, FASN, FASTK, FAT1, FBRS, FBRSL1, FBXL16, FBXL18, FBXL19, FBXL20, FBXO28,
FBXO31, FBXO45, FBXO46, FCGR2A, FCHO1, FEM1B, FGD6, FLII, FLNB, FOSL2, FOXJ3, FOXK2, FOXM1, FOXN2, FOXN3, FOXP4, FOXRED1, FRS3, FSTL3, FURIN, FZD5, FZR1, G3BP1, GADD45A, GAL3ST1,
GALNT14, GALNT2, GANAB, GAS2L1, GBF1, GCC1, GCOM1, GDF15, GDI1, GEMIN4, GFER, GFOD1, GGA3, GID4, GIGYF1, GIPC1, GIT1, GJC1, GLCCI1, GLE1, GLOD4, GLUL, GLYR1, GMIP, GNA11,
GNAI2, GNAQ, GNAS, GNB1, GNG7, GNL1, GNPDA1, GOLGA5, GOLPH3, GORASP2, GOT1, GPBP1L1, GPC1, GPN2, GPR137B, GPR146, GPR153, GPR83, GPRC5A, GRAMD1A, GRAMD4, GRB2, GRHPR, GRK2, GRK6,
GRSF1, GRWD1, GSDMB, GSE1, GSK3A, GTF2B, GTF3C1, GTF3C4, GTF3C5, GTPBP10, H1-4, H2BC14, H3C12, H6PD, HAPSTR1, HAS3, HASPIN, HBEGF, HCFC1, HDAC11, HDGF, HDHD5, HDLBP, HEATR1, HECTD4,
HELZ2, HEYL, HGH1, HGS, HIC2, HID1, HIGD2A, HIPK2, HKDC1, HM13, HMGA2, HMOX2, HNRNPH1, HNRNPL, HNRNPUL1, HOOK2, HOXA13, HOXA7, HP1BP3, HPS1, HR, HS3ST1, HSD11B2, HSD17B10, HSH2D,
HSP90AA1, HSP90B1, HSPA4, HSPA5, HSPA9, HSPG2, HSPH1, HUS1, HUWE1, HYOU1, ICE1, IFIH1, IFIT2, IFNLR1, IGF1R, IGF2, IGF2BP2, IGSF8, IL4R, IL6R, ILF3, ILRUN, IMP3, INPP5E, INPP5K,
INPPL1, INTS1, INTS11, INTS13, INTS3, INTU, IP6K1, IP6K2, IPO9, IQGAP1, IRF2BP2, IRS1, IRS2, ITCH, ITGA3, ITGB4, ITPR3, ITPRID2, ITPRIPL2, ITSN1, JADE2, JADE3, JAK3, JCAD, JMJD1C,
JMJD8, JOSD2, JPT2, JUN, JUP, KALRN, KANK2, KANSL1, KANSL3, KARS1, KAT5, KAT6B, KAT8, KBTBD11, KBTBD6, KCMF1, KCNH3, KCNQ2, KCTD14, KDM3B, KDM4A, KDM5C, KDM6A, KHSRP, KIAA0040,
KIAA0319L, KIAA0513, KIAA0930, KIF13B, KIF26A, KIF2C, KIF5B, KIRREL1, KLC2, KLF10, KLHDC10, KLHDC3, KLHDC4, KLHL21, KLHL26, KLHL33, KMT2B, KMT2C, KMT2E, KPNA6, KRABD2, KRT18, KRT19, LAMA5, LAMB3,
LARGE2, LARP1, LARP6, LCOR, LDB1, LDHA, LDLR, LDLRAD3, LDLRAP1, LGMN, LIMD1, LIMK1, LMBR1L, LMNB1, LMTK2, LNPEP, LOC112694756, LPAR2, LPCAT3, LRCH1, LRFN3, LRP10, LRP3, LRP6, LRP8,
LRRC47, LRRC59, LRRC8A, LSR, LSS, LTBP3, LUZP1, LY6E, LYPLA2, LYRM9, LZTR1, LZTS2, MAD2L2, MAGED1, MAIP1, MAK16, MAML1, MAN1A2, MAN2A2, MAN2B2, MAP1S, MAP2K1, MAP2K7, MAP3K11, MAP3K14,
MAP3K21, MAP3K3, MAP3K6, MAP4, MAP4K3, MAP7D1, MAPK8IP2, MAPK8IP3, MAPKBP1, MAPRE2, MARCHF6, MARCHF7, MARCHF8, MARK3, MARS1, MAST1, MAVS, MAZ, MBD1, MBD3, MBD6, MBNL1, MCL1, MCM2, MCM3AP,
MCM4, MCM6, MCMBP, MCRIP1, MDH1, MDK, MED13, MED13L, MED14, MED15, MED16, MED25, MED9, MEF2A, MEF2D, MEFV, MEGF8, MEPCE, MEST, MET, METTL2A, MEX3D, MFHAS1, MFSD12, MGAT1,
MGAT5, MIB2, MICAL2, MID1, MIDN, MIEF1, MIEN1, MKI67, MKLN1, MKNK2, MLEC, MLLT1, MLLT6, MLXIP, MMP24OS, MNT, MOB3A, MOCOS, MORF4L2, MOSPD3, MOV10, MPP2, MPRIP, MPV17L2, MRPL11,
MRPL52, MRPS16, MRPS2, MRTFA, MSI1, MSL1, MSRB2, MSX1, MT-CO2, MT-CYB, MTAP, MTDH, MTF1, MTHFR, MTMR3, MTSS2, MTUS1, MUC5AC, MYADM, MYBL2, MYD88, MYH14, MYH9, MYLIP, MYO15B,
MYO1D, MYO9B, N4BP3, NAA30, NAA50, NAA60, NACA, NACC1, NACC2, NAE1, NAGA, NAGK, NAPRT, NARF, NAT10, NAV1, NAV3, NBL1, NCAPG, NCAPH, NCBP1, NCKAP5L, NCLN, NCOA6, NCOR2,
NDEL1, NDOR1, NDUFV1, NEURL1B, NF2, NFATC1, NFE2L1, NFIX, NFKB2, NFKBIA, NFKBIB, NFKBIZ, NFYB, NFYC, NGFR, NHSL3, NINJ1, NIPA2, NIPSNAP1, NISCH, NIT1, NKD1, NKRF, NKX6-1, NLRP2,
NME4, NMT1, NOC2L, NOL4L, NOL6, NONO, NOP56, NOTCH1, NPAS2, NPAT, NPM1, NR1D1, NR2F2, NR2F6, NR4A1, NR4A2, NR5A1, NRDE2, NSD1, NSD2, NSD3, NSUN2, NUFIP2, NUMA1, NUMB,
NUP153, NUP188, NUP58, NUP98, NUTF2, OAZ2, ODC1, OGT, ONECUT3, OPA3, OSBP, OSGIN1, OTUD5, OXSR1, P3H4, PABIR2, PABPC4, PAFAH1B2, PALLD, PALM3, PALS2, PAN2, PAN3, PAQR3, PARP1,
PATL1, PBXIP1, PCBP2, PCBP4, PCDH1, PCDH17, PCDHA9, PCNX3, PCOLCE2, PCSK7, PDCL, PDK2, PDLIM5, PDP1, PDS5A, PDXK, PDZD8, PER1, PEX2, PFKFB3, PGS1, PHACTR4, PHB2, PHC2, PHC3,
PHF23, PHLDA1, PHLDA2, PHLPP1, PI4K2A, PIEZO1, PIGP, PIK3C2A, PIK3CB, PIK3R1, PIK3R4, PIM3, PIP4K2A, PIP5K1C, PITPNA, PITPNM1, PKD2, PKM, PKP3, PLA2G15, PLAGL2, PLAU, PLCB3, PLCD3, PLCXD1,
PLEKHF2, PLEKHG5, PLEKHM3, PLIN3, PLK1, PLK3, PLXNA1, PLXNB1, PLXNB2, PLXNB3, PMF1, PMP22, PNCK, PNPLA2, PNPLA6, PNRC1, POLD2, POLDIP2, POLR2A, POLR2E, POLR2F, POLR2L, POLR3B, POLR3E, POLR3H,
POM121, PON2, POP1, POP7, PPAN-P2RY11, PPARD, PPARGC1B, PPCS, PPFIBP1, PPIF, PPIH, PPM1G, PPM1K, PPME1, PPP1R12A, PPP1R12B, PPP1R13L, PPP1R15B, PPP1R1C, PPP2R1A, PPP2R5B, PPP2R5D, PPP3R1, PPP6C, PPTC7,
PRAG1, PRC1, PRCC, PRDX1, PREPL, PRKACA, PRKACB, PRKAR1A, PRKD2, PRKDC, PRKRA, PRMT2IP, PROSER2, PRPF4, PRPS1, PRR11, PRR12, PRR14, PRR14L, PRR22, PRR36, PRUNE1, PRX, PSAP, PSEN1,
PSENEN, PSMB7, PSMC2, PSMC4, PSMD3, PSMD5, PSMD6, PSMD7, PTBP1, PTGFRN, PTK7, PTMS, PTPN12, PTPN3, PTPRG, PTPRJ, PTPRU, PUM1, PUM2, PURB, PXN, PYGO2, QARS1, QSOX2, QTMAN,
RAB11FIP2, RAB11FIP5, RAB1B, RAB5C, RAC1, RAD21, RAD23B, RAI1, RAPH1, RARA, RAVER1, RBAK, RBBP5, RBBP8, RBCK1, RBM12, RBM14, RBM15, RBM23, RBM25, RBM33, RBM38, RBM4, RBMX2, RBPJ,
RCC1, RCC2, RCOR1, RDH13, RECQL4, RELA, RERE, REST, RETREG2, RETSAT, REXO1, RFC1, RGS16, RHBDF2, RHOA, RHOB, RHOF, RIC1, RIMOC1, RIOK2, RLIM, RNF10, RNF126, RNF139, RNF14,
RNF168, RNF220, RNF4, RNF41, RNF44, RNPEPL1, RPA1, RPF2, RPL26L1, RPL3, RPL37A, RPN1, RPN2, RPRD1B, RPRD2, RPS23, RPS9, RREB1, RRP12, RRP1B, RRP7A, RSF1, RSL1D1, RSRC2, RTL6,
RTL8A, RTN4, RUBCN, RUNX1, RUSF1, RUVBL2, RXRA, RYBP, S100A11, S100A14, SACK1D, SACK1H, SAMD4B, SAR1A, SAT1, SBF1, SBF2, SCAMP2, SCAMP3, SCAMP5, SCAP, SCD5, SCMH1, SCN4A, SCNN1A,
SCRIB, SCYL1, SCYL2, SDHC, SDR42E1, SEC22C, SEC23B, SEC24C, SEC63, SELENOI, SELENOK, SEMA4C, SENP6, SEPTIN11, SERP1, SERPINE1, SERPINE2, SERTAD1, SERTAD2, SESN2, SET, SETD1B, SETD5, SETD7, SETX,
SF1, SF3A1, SF3A2, SF3A3, SF3B1, SF3B3, SFSWAP, SFT2D2, SGPL1, SH2D3A, SH3BGRL3, SHANK1, SHANK3, SHC1, SHISA5, SHPK, SIGMAR1, SIPA1, SIPA1L1, SIPA1L3, SIX1, SKA1, SKI, SKIC8, SLC11A2,
SLC12A4, SLC12A7, SLC16A1, SLC16A3, SLC20A1, SLC25A25, SLC25A28, SLC25A39, SLC25A5, SLC27A4, SLC29A1, SLC2A4RG, SLC35A4, SLC35C1, SLC35E1, SLC37A4, SLC38A12, SLC38A2, SLC38A7, SLC39A14, SLC39A4, SLC43A3, SLC61A1, SLC6A6, SLC71A2,
SLC75A1, SLC7A5, SLC9A5, SLCO4A1, SLU7, SMAD2, SMAD3, SMARCA1, SMARCA5, SMG1, SMG6, SMG8, SMG9, SMIM29, SMOX, SMTN, SMURF2, SMYD4, SMYD5, SNAP29, SNPH, SNRPB, SNRPD2, SNX11, SNX12,
SNX27, SNX6, SNX8, SOCS3, SOCS4, SOCS7, SON, SORBS3, SOX4, SOX9, SP1, SP2, SPATA20, SPECC1, SPECC1L, SPEG, SPEN, SPIN1, SPINT1, SPIRE1, SPNS1, SPOP, SPRED2, SPRY4, SPSB3,
SRC, SRCAP, SREBF1, SRF, SRGAP1, SRGAP2, SRGAP3, SRM, SRP68, SRPK1, SRPK2, SRPX2, SRRM2, SRRM3, SS18, SSBP3, SSC5D, SSH1, SSH3, STARD3, STC2, STEAP2, STEAP3, STIL, STIM1,
STK35, STK40, STMN1, STRN, STRN4, STX5, STX6, STXBP5, SUPT16H, SUPT6H, SURF4, SUSD6, SYMPK, SYNE3, SYNE4, SYNGR2, SYT1, SYT12, TACC1, TAF4, TAF7, TALDO1, TANC1, TANC2, TAP2,
TASOR2, TAX1BP1, TAX1BP3, TBC1D14, TBC1D16, TBC1D24, TBC1D25, TBKBP1, TBX18, TBXA2R, TCEA2, TCF20, TEAD1, TEF, TENT4A, TENT5A, TENT5B, TERT, TESK1, TET1, TEX2, TEX261, TFAP2A, TFAP4, TFG,
TFRC, TGFB3, TGFBRAP1, TGOLN2, THOC6, THOP1, THRAP3, TIGAR, TIMM50, TIMM8A, TINAGL1, TK1, TLE2, TLE5, TLN1, TM7SF3, TMBIM1, TMEM101, TMEM11, TMEM132A, TMEM184B, TMEM185B, TMEM201, TMEM214, TMEM222,
TMEM259, TMEM60, TMEM86B, TMSB10, TMUB1, TNFAIP3, TNFRSF21, TNFSF4, TNK1, TNK2, TNKS, TNPO2, TNPO3, TNRC6A, TNRC6B, TOM1, TOM1L2, TOP2B, TOPBP1, TOPORS, TOR1AIP1, TOR1B, TP53, TP73, TPCN2,
TPPP, TPX2, TRAF3, TRAF7, TRAM2, TRAP1, TRIB1, TRIB3, TRIM23, TRIM25, TRIM26, TRIM28, TRIM37, TRIM8, TRIO, TRIP12, TRNP1, TRPC1, TRRAP, TSC1, TSC22D1, TSEN54, TSLIG3C, TSPAN12, TSPAN14,
TSPAN17, TSPAN18, TSPAN5, TSPAN6, TTC3, TTYH3, TUBA1B, TUBB, TUT1, TWNK, UBA1, UBA52, UBALD2, UBAP1, UBAP2L, UBE2D3, UBE2O, UBE2Q1, UBE2R2, UBE2Z, UBIAD1, UBN2, UBR4, UBXN8, UFD1,
UHRF2, UMPS, UNC5B, UNC93B1, UPF1, URGCP, UROS, USP10, USP11, USP22, USP31, USP42, UVRAG, VAC14, VANGL1, VARS1, VASP, VAT1, VCL, VDR, VEGFA, VEZF1, VEZT, VGLL4, VIM,
VPS18, VPS37A, VPS37B, VPS37C, VPS4A, VPS72, WASF2, WBP1L, WBP2, WDR12, WDR33, WDR35, WDR45B, WDR6, WDR77, WDR81, WEE1, WHAMM, WIPF2, WIZ, WRAP73, WRNIP1, WTIP, WWC1, XAB2,
XPO6, XRCC5, XRRA1, XYLT1, XYLT2, YEATS2, YKT6, YRDC, YTHDC1, YTHDF3, YWHAE, YWHAH, YWHAQ, YY1, ZBED1, ZBTB10, ZBTB21, ZBTB22, ZBTB39, ZBTB7A, ZBTB7B, ZC3H18, ZC3H3, ZC3H4, ZC3H7B,
ZC3HC1, ZDHHC16, ZDHHC3, ZER1, ZFHX3, ZFHX4, ZFP36, ZFR, ZFYVE26, ZFYVE27, ZHX2, ZKSCAN2, ZMYM3, ZNF106, ZNF142, ZNF217, ZNF296, ZNF335, ZNF384, ZNF451, ZNF48, ZNF490, ZNF496, ZNF513, ZNF516,
ZNF526, ZNF551, ZNF598, ZNF609, ZNF618, ZNF623, ZNF646, ZNF680, ZNF687, ZNF689, ZNF710, ZNF740, ZNF8, ZNF805, ZNRF3, ZRANB1, ZSCAN22, ZSWIM1, ZSWIM4, ZXDB, ZYG11B, ZZEF1

Targets supported by PAR-CLIP, TRAP (1):
- MYC (MYC proto-oncogene, bHLH transcription factor)

Targets supported by qCLASH (1):
GAPDH
